hyperphosphorylated
Homo sapiens, Harmonizome dataset GeneRIF Biological Term Annotations

Set type: biological term
Association: gene-biological term associations from literature-supported statements describing functions of genes
Measurement: association by literature curation

Genes (52):
ACHE, ALK, APOE, APP, CASP3, CASP6, CDKN1A, CRHR1, CRYAB, DNM1L, EGR1, EIF2A, ESR2, FANCM, FKBP4, H1-5, HDAC1, HDAC2, KIDINS220, LIG1, LIMS1, MAPT, NEFH, NEFM, NOS2,
NPEPPS, NPM1, NUFIP1, PIN1, POLA1, POLR2A, PTK6, PTPA, PTTG1, RAF1, RB1, RBL2, RFC1, RHOA, RPA4, RUNX2, RYR2, SETD2, SKP1, SNCA, SNRNP70, SP1, SRSF1, SRSF3, SST,
STOML2, TCEA1
